Organism: Homo sapiens
Source: DIANA-TarBase v9

Targets supported by HITS-CLIP (811):
CLPX, AFTPH, PUM1, PALS2, ALAS1, TUB, NT5DC3, TARBP1, B4GALT5, STXBP5L, RPA2, NAV3, PPP2R5D, U2SURP, SLC6A8, SLC26A5, SART3, APLP2, MYOF, PTK2B, FGFR1OP2, USF3, DSP, BIRC6, EDRF1,
KMT2A, DCLK1, PDE7B, YTHDC2, RALGAPB, PLP2, CCNYL1, SLC5A3, ZBTB26, CRY1, ENPP2, HELZ, ZNF292, NAV1, KCNT2, DGAT2, SELENOT, PRPF38B, CEMIP, PIP4K2C, NBR1, NCOR1, HOMER1, ALDH2, SGPP1,
KIF5A, ASH1L, MPHOSPH6, FBXO42, B3GALT2, SMAD2, FAT3, TSHZ1, XPO5, ZFY, VPS37A, SLC49A4, KDM7A, PFDN1, KIRREL3, UBAP2L, MEGF11, UBE2Q1, TVP23A, NCOA7, VPS41, TXNRD1, PTBP1, OSTF1, CABP1,
TMBIM1, ANKRD28, RNF19A, DCAF4, ASXL1, USP15, TAOK2, AMER1, ARHGEF12, PXDC1, ANO3, SPRY1, CNTNAP2, COL1A1, RBM48, WNT2B, RNF139, MADD, EPB41L1, ANK3, USP47, FBXO45, TMSB4X, SNRNP200, GMPPA,
RAPGEF6, SCOC, RRP36, GRB10, MRPS35, PCNX4, KALRN, FRYL, CANT1, CAND1, DDX6, COPG1, BAZ2B, RPS18, TNRC6C, RANBP2, TMPRSS2, TSPYL2, MARF1, ASPNAT, SMAD7, KLHL2, FBXO3, DNM3, GART,
ATXN2, NSD1, GLUD1, ABHD2, CNOT9, CEMIP2, ZBTB18, RANBP6, TMOD3, MYH7, SYNJ1, DOCK4, PAFAH1B1, CNOT2, CAB39, NRN1, UQCRH, H3C13, ARRDC4, LRP2, CDKN3, ADAM23, MYCBP2, DNAAF9, EIF4G2,
NRARP, ZYG11B, GRM1, CDV3, NFIA, TGIF1, FAM120A, ROCK2, CRTAC1, RNF145, TRAPPC2B, RAB33B, HIF1A, ZNF451, HMGB3, ARIH2, KPNA5, DYNC2H1, BRSK1, CLTB, FMNL2, EXOC6B, MTARC2, RALGPS2, BCL9,
TARS2, RBM23, PRPF8, TRA2B, ENSG00000290146, ELMO1, CAP1, LRRC8D, RICTOR, EMP1, CRAMP1, NIPBL, SAMD4A, MTF2, EML5, GARRE1, SLC9A6, ANKRA2, ZZZ3, HNRNPH1, MPDZ, ANKIB1, HERC1, ACVRL1, CHD6,
NFIX, RLF, DNAJC6, CNBP, TTC3, COX14, TMCO4, NTN4, USP8, PCDH17, PSMB4, CSNK1G3, ITSN1, SYT17, GSPT1, SDCBP, FBXW5, SH3RF1, ARHGAP18, USP11, MESD, ACAP2, TIAM1, TMED10, MGAT4B,
ARV1, WAC, RRAS2, MDM2, SECISBP2, AARS1, ERBIN, AEBP1, GLI3, PPIP5K2, HTRA1, ENSG00000228144, MAPK8, MYO10, GRM5, GPT2, MCC, PRDM2, TRA2A, NAP1L1, TENM4, NEXMIF, EPHX4, NRP1, FZD3,
CS, SYNM, GPD1L, CEP76, AGO4, IL1A, ZCCHC8, HARS1, PLEC, RIC1, HDHD3, THBS1, AOAH, UBXN7, ARHGAP29, SVOP, LUZP1, AGPAT3, EIF4G3, EDIL3, DMTN, ASAP1, SPTAN1, ARHGAP23, CCDC71L,
DNAJC1, PER1, PGP, SLC12A5, USP25, SYF2, PUS7, SNURF, PCNX1, C18orf32, PPIL4, FAT4, KCTD12, FBXW11, FUBP1, PHF6, UBA1, RELN, NUMB, FILIP1L, IMP4, CDH7, ACAN, VAT1, HNRNPA3,
LRRC8B, MMADHC, BMPR2, ANGEL2, CRTC1, BACE2, PRELID3B, MEGF10, LTA4H, CHD4, RBFOX2, TSLIG2, ARHGAP21, STAM, SUSD4, STK24, TNPO1, COL6A1, CDC42EP2, PPTC7, ACO2, GTF3C1, PCDH11X, SPPL2B, CUL5,
PDE1A, LATS2, DMXL2, UBR4, BHLHE40, PACSIN1, GLCCI1, KLHL12, USP4, NSL1, LRRC8A, PCLO, H1-1, CDYL, ATP5PF, IBTK, CDK17, CSRNP3, KMT2C, TOX4, EPHA4, BCL7B, HMOX2, ATF6, APPL1,
ZDHHC3, TK2, LMBRD1, SFT2D2, METTL5, SLITRK1, USP5, CLASP1, CUL2, ADCY3, XRN1, STX1B, ITGA5, SREK1, MAP2K5, TRAK1, NMNAT3, ILK, ENSG00000259529, ENSG00000273734, NF1, MAP3K7, UXS1, KIF1A, PHIP,
TNFRSF21, BTRC, ATP1A1, CCNT2, SEC31A, ZNF609, ARL4C, TNKS, ENSG00000290315, RBM33, EXO5, CYLD, MYO1D, TTN, SENP2, PAFAH1B2, UNC13B, PPP4R3A, ZFTRAF1, SLC6A17, SP3, SQLE, RSRC2, SLC11A2, VPS26B,
B4GALNT4, MFSD11, ARF4, WIPI2, ENSG00000256861, DOCK1, LPGAT1, ADSS2, YWHAE, GMFB, CCDC88A, TMPO, SREBF2, TSC2, LARP1, PYGO2, PLK4, GPM6A, BLTP2, RPS16, PTPRG, DOCK3, BHLHE41, ZHX1, SUPT5H,
ZNF706, SPTBN1, JAK2, PFKL, VPS72, SPOPL, SIRAL1, JAZF1, PPFIA1, SACM1L, SRC, ANK2, SPTY2D1, TRIP12, RBFOX1, STXBP5, KRTCAP2, NRXN2, P3R3URF-PIK3R3, ARFGAP3, PI4KA, CAMK2B, TCP11L1, TTC27, NBAS,
GLB1, ADCY1, SLC12A2, PGD, PITPNB, UBE2O, COL14A1, TM9SF2, STK25, COG4, GPATCH2L, CASTOR2, AXL, RPL17-C18orf32, WLS, ALG13, LPIN1, NOM1, UGT8, GPC4, ENSG00000285238, HNRNPR, COL8A1, CAAP1, ATP6V0A1,
FOCAD, SIN3A, DAPK1, SUGP2, SLC6A6, COPA, CPNE8, PIK3R3, RNLS, CDH2, DYNLL2, PRKDC, THSD7B, TM9SF3, ATP6V1C1, ZC3H7B, VPS13C, ROBO1, EXOC5, PROS1, SLC7A14, PLAUR, IREB2, EPAS1, FZD8,
ERGIC2, CPSF3, CEP350, GUK1, PLK2, DDX5, ATP6V0A2, CDH10, CTNNA3, CDC25B, DENND4B, ENSG00000288894, LARGE1, ANKRD17, AKAP6, ENSG00000273217, FBXO33, FAP, STRBP, CTBP1, RIMS2, TMSB10, PTPRC, ATP2C1, ENSG00000273088,
CLMP, ROBO2, EHBP1, RFX4, NDUFA9, YBX3, UBE2E1, RNF31, LYPLA1, EMG1, KITLG, AKAP13, MTPN, IARS1, ANKRD52, ITGAV, EEF1B2, LIFR, PCDHB15, CACNB1, CHST14, ABCA2, RASGRF2, KIDINS220, MOBP,
SEMA3E, TGS1, ABCA1, HIPK3, TRIM3, HBP1, CSMD1, POGK, GGNBP2, UBE2H, ANO10, NFE2L2, PTBP3, FEM1B, NUDT2, HERC4, ATRN, RPS15, TRMT1L, UBE2V2, RUBCN, POLR3A, COLEC12, NTM, GAPVD1,
MGA, DPYSL2, TANC2, KIAA0319, FXR2, WDR48, TRPC1, PELO, EMID1, KLHL1, KCNH7, DUS4L-BCAP29, ITGB2, MT-CO3, CUL3, PSMD14, MARK1, PDCD11, RAP1GDS1, FSTL1, MORC3, FKBP1A, TM7SF3, NAA15, DST,
SCN2A, UBA6, RUNX1T1, DYNC1H1, DDA1, DNM1, ADAM10, CPEB4, ITM2C, LRTM2, AJAP1, BSN, SLC2A12, ZMYM4, ENSG00000284461, HMGCLL1, HNRNPLL, SLC44A1, TUT7, EHBP1L1, ELOVL4, VEGFA, SCN8A, SRSF4, SRSF1,
G3BP1, BCL9L, LRP8, PDS5B, SMIM10L1, FLOT1, PPM1E, HERPUD1, EFTUD2, LAMA3, YIPF4, CPAP, WBP4, RORA, ENSG00000285816, ID4, RGS17, PSMA3, ANKRD10, DDX42, DNPEP, TMTC4, PDLIM5, ZMPSTE24, HADHA,
ITGA6, MCTS1, ESD, PTGS2, CNTN2, CCNC, MYOM2, AKAP9, GOLGA7, ATM, CDC5L, HECTD4, ZCCHC3, PTPRN2, CALY, AGAP1, NME5, FGD4, ATP2A2, SCAF8, PIK3CB, KIF21A, CNOT1, FAM171B, HNRNPA2B1,
DMXL1, TMEM132D, RAB2A, FIP1L1, PAG1, SKI, TFRC, ARID1A, TMEM276-ZFTRAF1, RHOC, ARHGAP32, CUL1, VPS33A, IDE, BIVM, MCM5, CLCC1, PCDH9, ADIPOR2, TMBIM4, MINDY1, ITGB8, CALM2, KCNQ5, OLR1,
IGF2R, LARS1, SIPA1L2, DDX41, CASK, BLTP1, RNF213, PCID2, KCNA6, MTCL2, ESYT2, DOCK9, PJA1, CLSTN2, ATP6AP2, ENSG00000268533, ATP6V1G1, ZCCHC10, ADCY5, XIAP, TMEM208, CHD9, RAPGEF2, WDFY3, USP9X,
GID8, FBXO38, UST, KIF1C, DBT, SET, CAMSAP2, SLC2A8, RAB21, BROX, PPP2R5E, TACC1, DLC1, GRINA, CCDC90B, HMGA2, MAP7D1, RAB2B, ZDHHC23, RIF1, SEC24D, CTTNBP2, KLF12, SLAIN1, MACF1,
PTPA, GLRA2, DAAM1, FBN2, ITPR1, SLC45A3, SMG1, JADE1, MTHFD1, FNIP1, CTIF, HERC2, TOPORS, MAP3K5, SETD2, PKN1, CCN2, CHMP5, OLFM1, SLC20A2, HYCC2, MAPK1, VPS13D, ANKHD1-EIF4EBP3, JAKMIP2,
PDXK, PPP1CB, ANKHD1, MOXD1, NDN, PLBD2, AP1B1, LRP1B, USP33, ARHGEF37, MEGF9, AGL, HEXD, QRICH1, FNDC3A, SPRED1, RNF44, UTY, UBQLN1, FAT1, MTRF1, PAXIP1, GTF2I, KCNJ9, PSME4,
SCPEP1, UGGT1, PARP4, ATXN1L, PTP4A1, FIGNL1, DCUN1D5, PEG10, ZUP1, ENSG00000266086, ITPRIPL2

Targets supported by HITS-CLIP, PAR-CLIP (18):
BTF3L4, DICER1, KIF5B, LATS1, LOC128125822, P4HB, POU2F1, PUM2, PURB, RYR2, SLC38A2, SYNCRIP, TAOK1, TRIR, UBE3C, VLDLR, WEE1, ZNF207

Targets supported by HITS-CLIP, qCLASH (2):
- HNRNPM (heterogeneous nuclear ribonucleoprotein M)
- AGPAT5 (1-acylglycerol-3-phosphate O-acyltransferase 5)

Targets supported by Luciferase Reporter Assay (1):
CDKN1A

Targets supported by PAR-CLIP (78):
YTHDF1, TMEM64, TMEM143, KMT2D, PDHB, RAB18, PCYT1A, ASNS, EXOC8, PLCG2, TOPBP1, TRPS1, ELOVL5, MKRN2, SESN3, ADNP, KMT2B, BUB1, TBL1XR1, PMEPA1, BBX, VKORC1L1, ZSCAN25, DOCK10, KHNYN,
LY75, AKIRIN2, INTS5, DYRK1A, ATP5F1B, SP1, AGO1, ARPP19, ACTB, THUMPD1, CHST10, COL8A2, ARHGAP5, CCNT1, BPNT2, KLHL15, KIFBP, UNG, GOLGA8A, FPGT-TNNI3K, SON, FOXA1, CD164, SF3B3, GOLGA8B,
HOXD3, HDGF, KCMF1, MCM4, VPS25, RACK1, ZNF597, CCNB1, RPL5, CCNG1, STAG2, ELK4, ZDHHC5, ICMT, ZMYM3, NR1D2, SNRPB, SHMT2, LMO3, RAB11A, CCSER2, SLC7A1, PMAIP1, NRXN3, ALOX5,
ELAVL2, GRPEL1, RPS24

microRNA: hsa-miR-654-3p
